# PHLOROFUCOFUROECKOL A

Organism: Homo sapiens
Source: Probes & Drugs

Targets (4):
- BCHE (butyrylcholinesterase): biochemical pActivity 6.0
- BACE1 (beta-secretase 1): biochemical pActivity 5.78
- REP: biochemical pActivity 4.88
- ACHE (acetylcholinesterase (Yt blood group)): biochemical pActivity 4.03
